decreased level of nitrogen starvation gene mRNA during vegetative growth
Schizosaccharomyces pombe, PomBase single-locus phenotype annotations

A cell phenotype observed in the vegetative growth phase of the life cycle in which the amount of one or more RNAs that are normally expressed during nitrogen starvation measured in a cell is lower than normal (i.e. lower than observed in wild-type cells during vegetative growth).

Identifier: FYPO:0004897
Synonyms: decreased level of cellular response to nitrogen starvation gene mRNA; decreased level of nitrogen depletion gene mRNA during vegetative growth; decreased level of nitrogen deprivation gene mRNA during vegetative growth; decreased level of nitrogen starvation gene RNA during vegetative growth; decreased level of nitrogen starvation gene transcripts during vegetative growth; reduced level of nitrogen starvation gene mRNA during vegetative growth
Parent terms: is a decreased RNA level during vegetative growth

Genes whose perturbation gives this phenotype (1):
- phx1 (DNA-binding transcription factor, stationary phase-specific Phx1): phx1delta (deletion, transcript expression level) PMID:25102102
